GO term: labyrinthine layer blood vessel development
Species: Homo sapiens
Database: Gene Ontology annotations
Description: The process whose specific outcome is the progression of a blood vessel of the labyrinthine layer of the placenta over time, from its formation to the mature structure. The embryonic vessels grow through the layer to come in close contact with the maternal blood supply.
Identifier: GO:0060716
Parent terms: is a embryonic organ development; is a placenta blood vessel development; part of labyrinthine layer development
Aspect: biological process
Evidence codes: IEA electronic annotation; ISS sequence or structural similarity

Genes annotated directly (5):
- HES1 (hes family bHLH transcription factor 1): involved in, IEA
- HEY1 (hes related family bHLH transcription factor with YRPW motif 1): involved in, ISS
- HEY2 (hes related family bHLH transcription factor with YRPW motif 2): involved in, ISS; IEA
- RBPJ (recombination signal binding protein for immunoglobulin kappa J region): involved in, ISS; IEA
- TMED2 (transmembrane p24 trafficking protein 2): involved in, IEA
